# PMC6547541-13059 2019 1713 MOESM2 ESM.xlsx-Eig DN-Unnamed 31

Organism: Homo sapiens
Source: Enrichr library Rummagene signatures
Set type: gene sets mined from supplementary tables of open-access papers
Resource: https://rummagene.com/

Labelled down (165):
CILK1, DAG1, DUSP16, DUSP22, EIF2AK3, EPHA1, ERBB3, EZH2, F2RL1, FA2H, FAM107B, FBP1, FDXR, FGFRL1, FOXC1, FZD5, GCOM1, GDF15, GFUS, GJB1, GPC1, GPT, H1-0, HAMP, HLA-DMA,
IDE, IL17RE, IL1R2, IL27RA, IQGAP2, IRF5, ITGB6, ITPKA, JUN, KANK2, KCNQ1, KIF1C, KLF4, KLF6, LAMP3, LGR4, LMO4, LRG1, LRRK1, LRRN1, LSR, LTF, LYN, MACC1, MARVELD3,
MET, MGLL, MICALL1, MKNK1, MMP14, MPST, MTR, MUC1, MYBBP1A, MYO1C, MYZAP, NEDD4, NET1, NFATC1, NFKB2, NGEF, NME1-NME2, NME2, NME2P1, NOSTRIN, NPAS2, NR5A2, NRG4, OASL, OCLN,
ORAI1, OSBPL3, OSMR, OTC, OTUD7B, OTX1, OVOL1, PACS1, PALM3, PBLD, PIEZO1, PLA2G1B, POLD4, POLR2M, PPARD, PRDM16, PRKCSH, PSMB10, PTPN14, PTPRH, PYGL, RAB11FIP4, RAF1, RASGRP3, RBPJ,
RELB, RETSAT, RHOD, RHOU, RIPK3, RNASE1, RNF144B, RPS6KB2, RRAD, RTN4R, SAMHD1, SAV1, SECTM1, SEL1L3, SERPINA3, SERPINB1, SGK1, SH2D4A, SHANK2, SKA3, SLC16A7, SLC22A23, SLC25A15, SLC25A37, SLC26A9,
SLC9A1, SMAD6, SMARCD1, SMO, SMPDL3B, SNX33, SP100, SPATA13, SPRY1, SRPK1, TBC1D16, TC2N, TCIRG1, TET3, TGIF2, TK1, TLR3, TM4SF1, TMEM97, TNFRSF10A, TNFRSF10B, TNFRSF10C, TNFRSF10D, TPBG, TPD52L1,
TRAF4, TRIM45, TRPM4, TSKU, TST, TTC7A, UBD, VTN, WDR77, WWC1, YAP1, ZBTB16, ZFHX3, ZNF444, ZYX

Study: PMC6547541
